Organism: Bradyrhizobium diazoefficiens USDA 110
Source: iModulonDB, dataset modulome
Method: independent component analysis of an RNA expression compendium
Expression variance explained: 0.59%

Member genes:
- blr7039
- blr7038
- bll4639
- blr0576
- blr4641
- bll2757
- blr2231
- bll4640
- blr1508
- blr2975
- blr2976

iModulon: Denitrification iModulon
Regulator: Denitrification
Function: Denitrification
Category: Nitrogen
